Compounds and their targets, Probes & Drugs
Organism: Homo sapiens
Each line gives the genes, then the name.

GLP1R (biochemical pActivity 7.9) -> GLP-1R agonist 4
GLP1R (biochemical pActivity 8.1; cellular pActivity 8.3) -> TT-OAD2
GLP1R (biochemical pActivity 9.02; cellular pActivity 9.02) -> GLP-1R Agonist 2 
GLP1R (biochemical pActivity 9.36; cellular pActivity 9.32) -> PD062839
GLP1R (cellular pActivity 10.0) -> V-0219
GLP1R (cellular pActivity 10.17) -> PD143610
GLP1R (cellular pActivity 10.39); GCGR (cellular pActivity 9.64); GIPR (cellular pActivity 10.66) -> Retatrutide (sodium salt)
GLP1R (cellular pActivity 11.0) -> PD077145
GLP1R (cellular pActivity 5.7) -> Boc5
GLP1R (cellular pActivity 6.28); GLP2R (agonist; biochemical pActivity 8.5; cellular pActivity 10.15) -> glucagon-like peptide 2
GLP1R (cellular pActivity 6.78) -> GLP-1 receptor agonist 10
GLP1R (cellular pActivity 6.88) -> C[Cpa19-Lys26][Gly8]GLP-1(7-37)-NH2
GLP1R (cellular pActivity 7.07) -> PD213173
GLP1R (cellular pActivity 7.4) -> CJC-1131
GLP1R (cellular pActivity 7.62) -> LSN3160440
GLP1R (cellular pActivity 7.84) -> C[Glu24-Lys28][Gly8]GLP-1(7-37)-NH2
GLP1R (cellular pActivity 8.0) -> C[Glu21-Lys26][Gly8]GLP-1(7-37)-NH2
GLP1R (cellular pActivity 8.0) -> (R)-V-0219 (hydrochloride)
GLP1R (cellular pActivity 8.0) -> (S)-V-0219 (hydrochloride)
GLP1R (cellular pActivity 8.02) -> glucagon-like peptide 1
GLP1R (cellular pActivity 8.21) -> C[hGlu22-Lys26][Gly8]GLP-1(7-37)-NH2
GLP1R (cellular pActivity 8.32) -> GLP-1
GLP1R (cellular pActivity 8.44) -> C[Glu18-Lys22][Gly8]GLP-1(7-37)-NH2
GLP1R (cellular pActivity 8.46) -> Glu20-Lys24][Gly8][GLP-1(7-37)-NH2
GLP1R (cellular pActivity 8.52) -> C[Asp22-Lys26][Gly8]GLP-1(7-37)-NH2
GLP1R (cellular pActivity 8.54) -> C[Glu21-Lys25][Gly8]GLP-1(7-37)-NH2
GLP1R (cellular pActivity 8.59) -> HAEGTFTSDVSSYLEGQAAKEIFAWLVKGR
GLP1R (cellular pActivity 8.72) -> C[Glu23-Lys27][Gly8]GLP-1(7-37)-NH2
GLP1R (cellular pActivity 8.94) -> C[Glu19-Lys23][Gly8]GLP-1(7-37)-NH2
GLP1R (cellular pActivity 8.96) -> [Gly8,Glu22]GLP-1(7,37)-NH2
GLP1R (cellular pActivity 9.13) -> HAEGTFTSDVSSYLEGQAAKEFIAWLVKGRG-NH2
GLP1R (cellular pActivity 9.21) -> C[Glu26-Lys30][Gly8]GLP-1(7-37)-NH2
GLP1R (cellular pActivity 9.3); GCGR (cellular pActivity 8.91) -> PD070383
GLP1R (cellular pActivity 9.46) -> C[Glu22-Orn26][Gly8]GLP-1(7-37)-NH2
GLP1R (cellular pActivity 9.56) -> [Gly8, aib22]GLP-1(7-37)-NH2
GLP1R (cellular pActivity 9.7) -> [Gly8]GLP-1(7-37)-NH2
GLP1R (inhibitor; covalent; biochemical pActivity 7.15; cellular pActivity 7.0) -> GLP-1R agonist DMB
GLP2R (agonist; biochemical pActivity 10.2) -> GLP-2 (rat)
GLP2R (agonist; biochemical pActivity 10.7; cellular pActivity 10.52; drug target) -> TEDUGLUTIDE
GLP2R (agonist; biochemical pActivity 9.2) -> [Tyr34]GLP-2 (human)
